# Niemann-Pick disease type C1

Organism: Xenopus laevis
Source: Alliance of Genome Resources disease annotations
Evidence codes: IEA electronic annotation

A Niemann-Pick disease that has material basis in an autosomal recessive mutation of the NPC1 gene on chromosome 18q11.2.

Associated genes (1):
- npc1.L (NPC intracellular cholesterol transporter 1 L homeolog): implicated via orthology, IEA based on NPC1 (Hsa)

Identifier: DOID:0070113
Synonyms: Neurovisceral Storage Disease with Vertical Supranuclear Ophthalmoplegia; Niemann Pick Disease, Chronic Neuronopathic Form; Niemann Pick disease, Subacute Juvenile Form; Niemann-Pick disease type C1, adult form; Niemann-Pick disease type C1, juvenile form; Niemann-Pick disease with cholesterol esterification block
Parent terms: is a Niemann-Pick disease
